Gene set: Enhanceosome
Species: Homo sapiens
Database: Harmonizome dataset COMPARTMENTS Text-mining Protein Localization Evidence Scores 2025
Description: A protein-DNA complex formed by the association of a distinct set of general and specific transcription factors with a region of enhancer DNA. The cooperative assembly of an enhanceosome confers specificity of transcriptional regulation. (Gene Ontology, GO_0034206)
Link: http://amigo.geneontology.org/amigo/term/GO:0034206
Set type: cellular component
Association: protein-cellular component associations from automated text-mining of biomedical literature
Measurement: association by text-mining

Genes (1000):
IFNB1, RFXANK, RFX5, RFXAP, IRF3, CIITA, NLRC5, RFX1, HMGA1, IRF7, EP300, IRF1, CREB1, JUN, RIGI, REL, CREBBP, MAVS, HMGA2, TBK1, IKBKE, IFIH1, IFNA1, STAT1, RELA,
BCL9L, KAT2B, IRF9, BCL9, STAT2, IFNG, IFNAR1, IRF2, TLR3, SPI1, NFKB1, TTC4, SSBP3, SH2D3A, NFYC, DHX58, CTCF, UXT, PSMB9, FOXP3, TBP, NFATC2, HLA-DMA, CD4, FOXA1,
KAT2A, TNF, TANK, TAPBP, PYGO2, NFYA, TRAF3, NFKBIA, JAK1, IKBKB, GATA3, H3-3B, IRF4, H3-5, H3-7, H3C13, H3-4, STAT3, IRF5, HLA-B, CHUK, H3C7, IRF8, ISG15, MYC,
PYGO1, POU5F1, CTNNB1, IFIT1, NFYB, SOX2, HLA-DRA, HLA-A, TLR7, CD8A, IFNAR2, ETS1, IFNL1, IL6, NFAT5, TRIM25, EIF2AK2, IFNL3, YY1, SMARCA4, TRAF6, LRRFIP1, IFIT2, HDAC1, RELB,
MX1, HLA-C, SSBP2, STAT5B, RUNX1, STAT5A, IL1B, GTF2B, PSMB8, TP53, LDB2, IL2, TLR9, FOS, SMAD3, MYD88, IKBKG, NFKB2, LEF1, CEBPD, GDNF, RSAD2, TCF7, CCL5, RNASEL,
IFNL2, TLR4, HLA-F, KLF4, TYK2, IFNE, GAPDH, IFNA2, USF1, CEBPB, NR3C1, HDAC9, TGFB1, ESR1, BRD4, LMBR1, ERAP1, GATA1, HLA-E, B2M, OAS1, H1-0, CGAS, OASL, IFNA4,
IFNK, BATF, IFNLR1, CXCL10, IFNA17, E2F1, IL4, AXIN1, SDHC, ZBTB7B, NANOG, IL10, ERAP2, FOSL2, GATA2, PSMC5, DAND5, PDIA3, HDAC2, ASZ1, PLP2, SH2D3C, CBFB, RNF135, CSF2,
CXCL8, HLA-DOA, CEBPA, TLR8, CD28, IFI16, PRSS57, JUND, SATB1, ZFX, TAF1, BCL10, OAS2, USF2, SOX5, MYB, NFKBIB, HLA-G, TRIM22, ESRRB, DLX5, CARM1, HNRNPA2B1, STAT6, KLF1,
TLR2, ATF3, PIAS1, EZH2, NOD2, JAK2, HIF1A, SLC26A3, IL2RA, HLA-DQA1, CD74, PRDM1, RUNX2, JDP2, H2BC21, LGALS4, SOCS1, PSME2, AREG, CYLD, AKT1, FOXO1, FOSL1, EGR1, HDAC3,
IL1A, ISG20, MYOD1, NCOA1, MED12, CASP1, HLA-DRB1, PIK3CA, IRAK1, NLRX1, CD80, NOD1, H2AZ1, RNF125, CALR, NFATC1, MAFK, PAQR7, IL15, BTRC, TRAT1, KDM1A, CHIA, AIM2, TBX21,
PIK3CG, CLSTN1, PIK3CB, CTCFL, FOXA2, INSR, TLX3, SOX9, WWP2, AZIN2, PPP1CA, CCND1, CARD11, PSME1, HLA-DMB, TNFRSF1A, DDX41, RPS6KA5, CCL2, H2AC20, CTLA4, TRIM23, H2AC19, MAF, HLA-DQA2,
IL18, IKZF1, SOX11, MEFV, QRSL1, IFIT3, GBP1, SOX6, ZNF672, H4C15, AXIN2, PPARG, DHX9, NAIP, IFNGR1, CD86, USP18, INS, IKZF4, RAB4B, H4C7, CCNT1, BANF1, MYCN, EHMT2,
SRY, CD40, LRP5, BTN2A2, NCOR1, HMGN1, MEIS1, ETS2, SDHB, TIRAP, NLRC3, TAF6, DNMT1, TRIM26, NPR1, OAS3, KPNA1, NLRP3, SIN3A, TFAP2A, FOXO3, CDK9, BRD2, KAT5, GATA4,
LHX2, ZNF274, SP7, TNFRSF18, EIF5B, SETD1A, ADAR, HNF1A, ENDOU, HPRT1, ILF3, ZXDA, SNAI1, LOC102723407, PXDNL, PXDN, SMAD2, MAFB, TAL1, CDPF1, KMT2A, BCL6, TAB2, MX2, CCNA2,
CFLAR, CXCL9, TCF12, SMIM44, EPAS1, SOCS3, CTSL, RARA, IL10RB, ZNF710, NLRC4, TEAD4, UBTF, IGFBP1, CD274, FOSB, SS18L1, GSK3B, IRAK4, NFKBIE, ZNF263, PTGS2, DDX3X, CSNK1A1, ARID1A,
RAG1, MAPK8, SRF, NCOA2, RUNX3, EGR2, ZBP1, MYOM2, BCL3, E4F1, CSF1, IFNGR2, STING1, TSPAN31, BCL2, SIRT1, TICAM1, LMO2, HLA-DQB2, NLRP12, OTUD5, DNAH8, EGF, SLCO6A1, HAND2,
MACROD1, HOXA9, RBPJ, BTN3A2, HSP90AA1, EBF1, TAF9, HLA-DRB3, PAX5, NR4A1, ZXDC, TLX1, CXCL11, NLRP1, PAX2, MAP3K8, MTOR, ELF4, NR2F2, IFITM1, BTN3A1, DHX36, TLR5, CREM, CXCL1,
MDM2, ATM, BTN3A3, ITGAM, PTPRC, PSME3, CCL3, PROC, BRCA1, SOX17, HSP90AB1, HSPA4, LIN28A, ZCCHC10, HIPK2, TRADD, PFDN5, DVL1, RIPK2, WNT3A, ZUP1, LIF, RORC, EOMES, ZNF18,
POU2AF1, ZZEF1, IFI44, NLRP13, TRAF5, XPO1, SSBP4, HNF4G, SRC, KLF10, TLR1, IFITM3, IL1R1, IRF6, EGFR, BCL2L1, TRIM17, SUSD6, TNFAIP3, CANX, FIZ1, MAP3K1, IRAK2, FZR1, POTEF,
MEF2A, SAP30, ZNF395, PSMB10, IL13, TFAP2C, GABPA, TLE3, BCL11A, BTN2A1, MALT1, HDAC6, POLI, CTBP1, CCL4, MMP9, HMGB1, RNF43, CD44, ILRUN, TNFRSF4, RIPK1, MEF2C, TRIM28, RARS1,
ARID3A, NR0B1, RXRA, E2F4, ZCCHC7, TCHP, TAF7, SHH, IFNA14, SMAD4, TIPE2, NFATC3, GZMB, SERPINA5, TRIM33, LTB, NDUFA13, NFKBIZ, BACH2, TBX5, IL5, KMT2D, SND1, FOXO4, CD19,
HOXA7, PYHIN1, HLA-DPA1, KLF6, GTF2F1, SFTPB, FBF1, PHGDH, PYCARD, MECP2, ITGAX, CD151, HNMT, FOXM1, IRX3, HMGB3, COL10A1, RYR1, ERBB2, ZNF589, XBP1, RBCK1, TCF7L1, NR4A3, CXCR3,
BRD3, TSHZ3, BCL11B, PIAS3, TBKBP1, XRCC6, ZNF143, VENTX, HACD4, PRMT1, CDX2, TBX3, RBP5, RAD21, NCOR2, TAB1, FASLG, NCOA3, STAT4, CRX, ITGAE, CISH, PGR, BAX, CASP8,
TLR6, ID3, YY2, CHD7, DTX2, UTY, CD276, IKZF3, SIKE1, RB1, RARG, RPS9, BIRC5, SNAI2, TSC22D3, FOXP1, NLRP10, DUSP12, CDKN2A, MAPK3, NLRP11, RSPO1, CCNA1, CDK7, LCK,
NKX2-5, CREB5, BST2, PSMA7, G3BP1, MBD4, NFKBID, IFNA8, CDK8, PARP1, PBX1, ANKRA2, IFNA5, SETD1B, NSD2, MED13, SOX4, HAUS5, AOC3, NRAS, TAPBPL, SOX10, SLC2A4, NLRP6, RXRB,
KLRC1, IQCK, SUMO1, ONECUT1, PTEN, BMP4, SUZ12, BATF3, F8A1, TNKS, CIAO2A, WDR5, DNMT3A, HMGB2, BIRC2, IGF1R, IGF2, IKZF2, MSX1, XIAP, CDK4, SELE, CXCL2, TBL1X, DHX33,
SOX13, MINDY3, SERPINE1, TAF4, STUB1, BBOX1, MNDA, CASP3, CD40LG, IFNA7, CTSS, SMARCA2, IL3, SETD7, RAG2, SARM1, IL7, CAMK4, RPL32, ZDHHC4, BTN1A1, KLF13, KDM6A, TNKS2, ELF5,
PIK3C3, POU3F2, PFDN6, SAMHD1, ICOS, MDFIC, TNFSF13B, LTBR, CDK2, LOC124905743, FADD, KAT8, HDAC4, MED23, CCR5, KLF2, SKP1, TET1, TMPRSS2, MMP13, DLK1, RBP4, FCGR3B, PRKCA, ZEB1,
FAM24B, KLF16, SOX21, MAT1A, NFE2, CWC15, KCNJ11, ICAM1, TRRAP, ZIC1, MAPK12, IFNA10, HERC5, NIPBL, MAPK11, BIRC3, LAG3, IFNA6, IFITM2, PLAG1, GP2, RREB1, NOTUM, MEF2D, SMARCB1,
PRKACG, HEY1, EGR3, NRIP1, SPIB, KRTAP1-3, PRKACB, PRKDC, FGF4, HOXB1, GPR83, NACC1, HDAC8, FGF13, HMGN4, NR5A2, UNC93B1, ZMYM1, JAG2, NKD1, CUL1, MIA3, MAPK13, ANXA5, NLRP8,
ACE2, HNF1B, PML, CCR7, MAP3K7, YAP1, JAK3, PURA, PRIMA1, IL17F, CD69, SP100, TRIM56, BRDT, DOT1L, RBBP5, IGF2BP2, TUFM, KRT86, SALL1, MAPK14, ZNF223, NOTCH1, CXCR4, DDX53,
TSHZ1, IFNA16, IFNA21, IL23A, OTX2, SDHAF2, MEIS2, TRIM8, DAAM2, PAX6, MEIS3, WNT2B, PRDM14, HOXC8, MEX3B, ISL1, KITLG, EZH1, SELL, RFX7, MYF5, CNTN2, TBL1Y, LTA, GTF2I,
IFNA13, TRIM6-TRIM34, ZNRF3, ZMYND8, GATA6, HELT, CUX1, TMED7-TICAM2, CSF3, ILF2, HEY2, BTNL3, ASCL2, TRAF1, NF1, NR2F6, SEPSECS, TEX10, GZMA, TNIP1, JAG1, PSG5, BDKRB1, LAS1L, ADA,
PBX3, DOCK8, HNRNPU, ERMAP, DHX15, DNAJC5, CARD9, FLT3LG, KDM4D, CD83, SOX3, HNRNPDL, MYF6, LMNA, DACH1, FPGT, TRIM5, ISG20L2, OR2F1, LEFTY1, KLRD1, UBXN6, PCBP2, NKRF, ID2,
LDHA, BTNL8, TAF3, RCOR1, CD36, PDLIM2, SMARCC1, POU6F1, SIX1, MSX2, MAZ, IRX6, IL23R, ZBTB10, LMNB1, RAB2A, GFI1B, DDX56, CCL20, CD34, SAMD4A, TLR10, PDGFA, PIAS4, SOX14,
TRIM14, MAPK1, PLXNA1, BAHD1, TMEM143, SOX1, TET2, DKK1, MAFF, KRTAP17-1, MYRF, PRMT5, TNFRSF25, BPTF, LGR5, KLF15, NUP62, BTNL9, NLRP4, BICC1, MED22, UBE2N, TLE4, CDK1, MARCHF1,
HDAC7, PLP1, TAB3, WIF1, BMP2, ATOH1, POU2F1, MAP2K6, ARSD, KLF5, PRMT6, GSE1, CASP10, PTK2B, USP7, IL9, TOX3, WNT2, TNFRSF13C, KMT2C, NANOS2, H2BC12, IFI35, MICB, TREX1,
KLRK1, CYBB, AKR1C3, ASH2L, TK2, PCNA, GLB1, TRIM24, TRIM66, FGF5, TSHZ2, N4BP1, E2F3, CCR2, UTF1, LY96, FHIT, TLE1, H2AZ2, MED15, IL2RB, FN1, DAXX, SFTPA1, HMGN5,
UBE2L6, FGF9, HEXIM1, MLLT10, OCA2, NR2F1, HES2, KDM6B, PRL, CDKN1B, PARP14, MAP3K20, MAP2K1, SNF8, EMC10, ZPR1, GBP2, TCF7L2, GMEB2, AGXT, SLC6A12, NR4A2, AGTR2, MYOG, ZNF569,
SREBF1, ADAT2, SIRT2, WNT1, IL4R, FZD5, WNT7B, ZC3HAV1, POLR1G, FKBP1A, COL1A2, LEP, KIT, FASN, TRIM38, ADCY10, HMGB4, CCL4L2, PSMD3, KPNA4, OSMR, PTCRA, BRAF, GFI1, G6PC1
